microRNA set: regulation of definitive erythrocyte differentiation
Species: Homo sapiens
Database: miEAA, miRPathDB GO Biological process mature

microRNAs (1):
hsa-miR-183-5p
